# GW782612X

Organism: Homo sapiens
Source: Probes & Drugs

Targets (22):
- ABL1 (ABL proto-oncogene 1, non-receptor tyrosine kinase): inhibitor; biochemical pActivity 5.72
- ABL2 (ABL proto-oncogene 2, non-receptor tyrosine kinase): inhibitor; biochemical pActivity 6.2
- ACVR1 (activin A receptor type 1): inhibitor; biochemical pActivity 6.91
- ACVR1B (activin A receptor type 1B): inhibitor; biochemical pActivity 6.4
- ACVR2B (activin A receptor type 2B): inhibitor; biochemical pActivity 7.28
- AURKA (aurora kinase A): inhibitor; biochemical pActivity 6.09
- BCR (BCR activator of RhoGEF and GTPase): inhibitor; biochemical pActivity 6.42
- BMPR1A (bone morphogenetic protein receptor type 1A): inhibitor; biochemical pActivity 5.96
- CLK1 (CDC like kinase 1): inhibitor; biochemical pActivity 5.87
- CLK4 (CDC like kinase 4): inhibitor; biochemical pActivity 6.02
- CSNK2A2 (casein kinase 2 alpha 2): inhibitor; biochemical pActivity 5.79
- DDR2 (discoidin domain receptor tyrosine kinase 2): inhibitor; biochemical pActivity 5.59
- FRK (fyn related Src family tyrosine kinase): inhibitor; biochemical pActivity 6.39
- GAK (cyclin G associated kinase): inhibitor; biochemical pActivity 6.03
- IRAK3 (interleukin 1 receptor associated kinase 3): inhibitor; biochemical pActivity 6.05
- LCK (LCK proto-oncogene, Src family tyrosine kinase): biochemical pActivity 7.0
- NUAK1 (NUAK family kinase 1): inhibitor; biochemical pActivity 6.32
- PKMYT1 (protein kinase, membrane associated tyrosine/threonine 1): biochemical pActivity 5.7; cellular pActivity 6.8
- RIPK2 (receptor interacting serine/threonine kinase 2): inhibitor; biochemical pActivity 6.61
- STK11 (serine/threonine kinase 11): inhibitor; biochemical pActivity 6.47
- TGFBR1 (transforming growth factor beta receptor 1): inhibitor; biochemical pActivity 6.39
- TGFBR2 (transforming growth factor beta receptor 2): inhibitor; biochemical pActivity 7.77
